Organism: Homo sapiens
Source: DIANA-TarBase v9

Targets supported by CLASH (3):
- RPS2 (ribosomal protein S2)
- FAM171A2 (family with sequence similarity 171 member A2)
- PLA2G4F (phospholipase A2 group IVF)

Targets supported by CLASH, HITS-CLIP, PAR-CLIP (1):
- NPDC1 (neural proliferation, differentiation and control 1)

Targets supported by Chimeric fragments (20):
OTUD4, FOXJ3, FCHO2, TMEM200C, TXNDC17, H2BC18, DUSP1, TAF5L, RPLP1, METAP2, VCPKMT, ARID1B, HNRNPM, ZNF367, SF3B3, RAB11FIP2, HIPK3, SAR1A, NIN, SOCS6

Targets supported by Chimeric fragments, HITS-CLIP (3):
RAP1B, TRIB2, ZNF331

Targets supported by Chimeric fragments, HITS-CLIP, PAR-CLIP (3):
PMAIP1, SMARCA5, TNRC6B

Targets supported by Chimeric fragments, PAR-CLIP (1):
- CALM2 (calmodulin 2)

Targets supported by HITS-CLIP (221):
AASS, ABHD4, ABL2, ADAM10, ADAM17, ADCY1, ADD3, ADGRL3, ADRB1, AFTPH, AGO2, ALAS1, ANAPC2, ANKAR, ANKHD1, ANKHD1-EIF4EBP3, ANKRD50, AP1G2, APC, ARB2A, ARHGAP32, ARHGAP35, ATG2B, ATM, ATP11B,
ATP6V1C1, ATP9A, ATRNL1, BMP2, CADPS2, CC2D1B, CCNT2, CDYL2, CGN, CHAC2, CLSTN3, CNOT1, CNOT4, CNOT6L, CNRIP1, CPEB4, CPSF1, CRIM1, CTSC, CXXC1, DAAM2, DENND2B, DENND4C, DIAPH1, DIP2B,
DNAJB5, DSCAM, DYNC1I1, EHD3, EIF2A, ELAVL3, ENSG00000267477, ENSG00000282988, ENSG00000289720, ENSG00000290315, EPAS1, EPDR1, ETV1, EXOC4, FAM111A, FAM91A1, FARSB, FBXW11, FGFR3, FHL1, FIG4, FLRT3, FMN2, FOXO3, FOXO3B,
GABRA4, GGCX, GLS, GMPS, GOLGA3, GOLGA5, H3C4, HECTD1, HERC3, HNRNPUL2, HOOK1, HS3ST2, HSP90AA1, HSPG2, IGF1R, INO80, IQGAP1, IRS2, ITCH, JAM3, JPH4, KCNJ2, KCNK10, KCNT1, KCTD10,
KDM5A, KLF3, KLF7, KLHL42, KPNA4, KPNB1, KRT222, LARP4, LMBRD2, LNPEP, LNPK, LRP1B, LRRC4, LRRC41, LRRC7, LRRC8B, LSS, MAGEE1, MAGI1, MED13, MEF2A, MGAT2, MMP14, MRPS23, MSTN,
MTMR3, MTOR, MYO9A, NCAM1, NEMP1, NFE2L1, NHEJ1, NR1D2, NRCAM, NTRK3, OLFM2, PAK5, PANK2, PARM1, PC, PCF11, PDIA6, PHF6, PHLDB1, PKP4, PLCB1, PLEKHA3, PODXL, PPM1D, PPP4R3B,
PRICKLE1, PRKACB, PRPF40A, PSMD1, RAVER2, RIMKLA, RNF115, RNF144B, RNF7, RPL18A, RRAGD, RTF1, RUFY2, RYR2, SBNO1, SCN8A, SECISBP2L, SH3RF1, SLC29A4, SLC35B3, SLC4A10, SLC50A1, SMARCA2, SMARCA4, SNCA,
SORBS1, SPAG9, SRRT, ST3GAL2, ST6GALNAC4, STAG1, STAM2, STRAP, TAB3, TAF2, TBC1D22B, TBL1X, TCF12, TCF4, TENT4A, TET3, TFIP11, TGFBR1, THSD7A, TLN2, TMEM140, TNIK, TNKS, TNPO1, TPX2,
TRIM71, TRPS1, TRRAP, TTC39A, TUT7, UQCC1, USP12, USP32, USP47, VCAN, VPS13C, VSIR, VSTM2L, WDR48, XAB2, XRCC6, YWHAH, ZBTB16, ZC3H14, ZMYM2, ZNFX1

Targets supported by HITS-CLIP, Microarrays (5):
CYP1B1, EVI5, TTC17, VPS11, ZBTB20

Targets supported by HITS-CLIP, PAR-CLIP (37):
BIRC6, ITPR2, KMT2D, WNK1, BSDC1, XPO1, KDM6B, HNRNPC, GTF3C1, VLDLR, DTL, FUBP1, KBTBD8, SHMT2, OTUD7B, ILF3, EIF4G2, BAZ2A, SF3B4, PRRC2C, VCPIP1, HNRNPL, MRPL15, MBNL1, SAP18,
TNPO2, TAOK1, NUFIP2, MYCBP, KMT2C, FZD8, TRIM28, PCNX3, ARID1A, PLCB4, PTPRK, PPP1CB

Targets supported by HITS-CLIP, PAR-CLIP, qCLASH (3):
- ATP5MC3 (ATP synthase membrane subunit c locus 3)
- FZD5 (frizzled class receptor 5)
- QARS1 (glutaminyl-tRNA synthetase 1)

Targets supported by HITS-CLIP, qCLASH (8):
- AP1AR (adaptor related protein complex 1 associated regulatory protein)
- ATPAF1 (ATP synthase mitochondrial F1 complex assembly factor 1)
- CMAS (cytidine monophosphate N-acetylneuraminic acid synthetase)
- CTDSPL (CTD small phosphatase like)
- ESYT2 (extended synaptotagmin 2)
- HTT (huntingtin)
- MPRIP (myosin phosphatase Rho interacting protein)
- PTEN (phosphatase and tensin homolog)

Targets supported by Microarrays (162):
ABCA1 ABHD15 ABLIM1 ACVR1 ADM ALPP AMT AQP5 AQP9 ATG2A ATP8A2 AZGP1 BANK1 BASP1 BCAR3 BCL9L C7orf57 CA2 CALML6 CARF CBS CCR7 CD207 CD6 CEP120
CEP19 CHD8 CHST15 COL4A2 COPG1 CSF1R CTAGE6 CTSL CXCL16 CXCL2 CXCL3 CXCL5 CXCL8 CYP27A1 CYP27B1 DCP1A DKK3 DLST DNAJB8 EAPP EML3 ENC1 ENKD1 ESCO1 FANCC
FBXO40 FOSB FPGS GABARAPL1 GALM GAPT GNG3 GPR148 H3C13 HHLA2 HOXC13 HSH2D ID3 IL13RA1 IL17RB IL1A IL7R INPPL1 ITGA5 KDM3A KIAA0586 KLHDC7A KLHDC7B KLHL21 KLHL6
KRT73 KRTAP10-11 LHFPL2 LILRB3 LINGO2 LIPI LMNA LMOD3 LRP12 LRRC18 MADD MAFB MAGT1 MAP3K8 MARCKS MBD4 MECP2 MMP9 MN1 MTARC2 MTHFD2L MTURN MYL7 NAV2 NECTIN3
NLRP2 NMRK1 NRGN NUBPL OLR1 OR1A1 PAPOLG PCNT PDE7B PID1 PIK3IP1 PKN2 PLAU PLEKHA8 PNMA1 POLR3D POMZP3 PRG2 PRPH RAB35 RASGRP3 RCAN3 RGL1 RGMA RGPD1
RHOF SCG5 SELENOO SERPINB2 SGSM2 SHPK SMOX SNCG SORL1 SOWAHC SPINT2 SPOCK2 SPP1 SPSB1 STING1 SYCE2 TAMALIN TAPT1 TBX15 THNSL2 TIPARP TM4SF1 TMEM11 TMEM158 TMEM94
TNN TSPYL2 TUBB2B UBE2U ULK1 VPS9D1 WDR6 ZNF223 ZNF425 ZNF563 ZNF786 ZNF875

Targets supported by Microarrays, PAR-CLIP (5):
- EMP1 (epithelial membrane protein 1)
- GANAB (glucosidase II alpha subunit)
- NDUFS2 (NADH:ubiquinone oxidoreductase core subunit S2)
- PHKA2 (phosphorylase kinase regulatory subunit alpha 2)
- RNF141 (ring finger protein 141)

Targets supported by Microarrays, qCLASH (3):
- H2BC8 (H2B clustered histone 8)
- THBS1 (thrombospondin 1)
- UBE2Q1 (ubiquitin conjugating enzyme E2 Q1)

Targets supported by PAR-CLIP (389):
AARS1, AATF, ABCA2, ACLY, ACSL3, ACTN1, ACTR5, ADGRE5, ADGRL1, ADGRL2, AHNAK, AHNAK2, AJUBA, AK2, AKAP12, ALKBH1, ALKBH5, APP, ARHGAP33, ASB6, ATG4D, ATP1B1, ATP2A2, ATP5F1A, B4GALNT1,
BAHD1, BCAM, BCL7B, BIRC5, BLTP2, BMP1, BRSK1, BRWD3, BUD23, CACTIN, CAD, CALM1, CAPNS1, CCT5, CD4, CD99L2, CDCP1, CDK16, CDK2, CDK2AP1, CDK3, CDK6, CHSY1, CIAO2A, CIAO2B,
CKB, CLDN11, CLDN12, CLK2, CLPTM1, CLSTN1, CLTA, CLUH, CNNM2, COPS7B, CPNE1, CSNK1E, CSNK2A1, CSTB, CTDSP2, DAZAP1, DAZAP2, DCBLD2, DDR1, DESI2, DGCR8, DGKD, DHX38, DKC1, DMXL1,
DOCK1, DOT1L, DPP3, DUSP8, DVL1, DYNC1H1, DYRK1A, EGR2, EHBP1L1, EIF4EBP2, EIF5, EIPR1, ENSG00000198211, ENSG00000250644, EPCAM, EPHA2, ERBIN, ESPL1, ESRP1, ETV3, EXO1, FAT1, FLII, FMR1, FNIP1,
FOXM1, FRYL, GAA, GAPDH, GATAD2B, GET4, GIGYF2, GNB1, GNB3, GPR107, GPR108, GPRC5B, GRB2, GRIN2B, GRK2, GRK6, GSK3A, H3-3A, HAPSTR1, HERPUD1, HID1, HIPK1, HMGXB4, HNRNPDL, HNRNPH1,
HOXA3, HOXB6, HR, HSBP1, HSP90B1, HSPA5, HSPH1, HUWE1, HYCC2, ICAM5, IDE, IDI1, IFFO2, ILRUN, IMP4, INTS1, IPO7, ISG20L2, ITGA3, ITGB4, ITPR3, JMJD1C, JUND, KAT8, KDM3B,
KIAA1217, KIF3B, KLHL9, KLK4, LAMTOR2, LASP1, LATS2, LBR, LCOR, LEMD3, LMTK2, LMTK3, LRPPRC, LRRC8A, LRRN1, LUC7L2, MACF1, MAFF, MAN1A2, MAP2K3, MARCKSL1, MBD5, MCM3AP, MDK, MED26,
MED28, MEF2D, MGAT1, MICALL1, MINK1, MISP, MLEC, MLF2, MLXIP, MRPL52, MRPS25, MSL1, MSMO1, MT-CO3, MT-ND1, MTA2, MTCL2, MTF2, MTM1, MTUS1, MYH9, N4BP2, NACC1, NDEL1, NDUFB8,
NFATC3, NIPBL, NLRP1, NOC2L, NOL4L, NOP14, NRAS, NUCLEOLIN, ODC1, OGG1, ORMDL3, OSBPL6, OTUD5, PA2G4, PACS1, PAN3, PAPLN, PARP1, PATL1, PCCB, PDCD7, PDLIM2, PDP1, PFN1, PGAM5,
PHF19, PHF23, PIEZO1, PIM3, PKM, PLD2, PLK3, PNPLA6, POLG, POLR1F, POLR2A, POMK, PPIA, PPIB, PPL, PPM1A, PPP1R8, PPP2R1A, PPP3CA, PRC1, PRKAA1, PRLR, PRR5-ARHGAP8, PSMB3, PSMD13,
PTBP1, PTMA, PTPRF, PTPRS, RAB11A, RAB11FIP5, RAB7A, RAC1, RAPH1, RBM17, RBM22, RCC2, RETREG2, REXO1, RHOB, RMND5A, RNF145, RNF213, RNF214, RNF220, RNF31, ROGDI, RPL22L1, RPL4, RPL9,
RTN4RL2, SAMD4A, SAMD4B, SART1, SBNO2, SCD, SCNM1, SDC4, SEC22C, SEC24C, SEC63, SERPINH1, SERTAD2, SETD5, SETX, SFPQ, SH2D4A, SHC1, SIK3, SLC20A1, SLC25A32, SLC26A2, SLC35F2, SLC37A4, SLC38A7,
SLC39A14, SLC39A6, SLC52A1, SLC5A6, SLC7A1, SLFN11, SMAD2, SMARCD2, SMC4, SMIM15, SNX1, SON, SPEN, SPINT1, SPR, SPRY4, SPTBN1, SRC, SRPRA, SRSF2, STK40, STRN4, SUN2, SUPT16H, SYNCRIP,
SYNPO, SYT7, TARBP2, TATDN2, TBCB, TCF3, TCP1, TEX264, TGM2, THRAP3, TLE1, TM9SF3, TMEM88, TMX2, TOMM70, TPD52L2, TPT1, TRAK1, TRAK2, TRAM1, TRIM3, TRUB1, TSPYL4, TTC19, TTPA,
TUBA1C, TUBB, TUBB4A, TUBB6, TUBGCP4, TUFM, TXN, TXNRD1, U2AF2, UBAP2L, UBE2H, UBE2R2, UBE3C, UBR4, UBTF, UHMK1, USP5, VAC14, VAPB, WDR3, WDR43, WIPF2, WTAP, XPO6, XRCC3,
YARS1, YBX3, ZCCHC14, ZDHHC18, ZDHHC8, ZFP14, ZFP36L1, ZFX, ZMAT3, ZMIZ1, ZNF316, ZNF609, ZNF629, ZXDC

Targets supported by PAR-CLIP, qCLASH (13):
- SLC7A5 (solute carrier family 7 member 5)
- KDM2A (lysine demethylase 2A)
- MCL1 (MCL1 apoptosis regulator, BCL2 family member)
- MT-ND6 (mitochondrially encoded NADH dehydrogenase 6)
- FOSL2 (FOS like 2, AP-1 transcription factor subunit)
- SPCS1 (signal peptidase complex subunit 1)
- RPL37A (ribosomal protein L37a)
- HIF1AN (hypoxia inducible factor 1 subunit alpha inhibitor)
- CLTC (clathrin heavy chain)
- PABPC1 (poly(A) binding protein cytoplasmic 1)
- EEF2 (eukaryotic translation elongation factor 2)
- CIC (capicua transcriptional repressor)
- TRIB1 (tribbles pseudokinase 1)

Targets supported by Western Blot, qPCR (1):
HOXA1

Targets supported by qCLASH (122):
ACTR2, ACTR3, ALG13, ALG3, AMOTL2, ANKRD33B, ARL4C, ARPC5, ATP5F1B, B2M, BICC1, BUB1, CCDC9B, CCND1, CDC20, CLDN1, CNN3, COL4A1, COPA, CTC1, CTNNBL1, DYNLT1, DYRK2, EDF1, EGR1,
EIF1, EIF4A2, EIF4B, ELF3, ENAH, ENSG00000258790, ENSG00000285238, ENTPD7, ETF1, ETFA, F9, FBXO3, FLNA, FMC1-LUC7L2, FN1, FOXE3, FSCN1, FTL, GALNT2, GDF2, GINS2, GNAI3, H2AC8, H2BC4, H2BC5,
H2BC7, H3-5, H4C3, HIC1, HMGB2, HNRNPA1, HNRNPA2B1, HOXD1, IGFN1, INSIG1, KCMF1, KHSRP, LSM4, MAP4K3, MDM2, METTL24, MIDN, MRPS9, MT-CO2, MTSS2, MYCBP2, NACA2, NKX2-3, NR6A1, NTSR1,
OVCH2, PALM2AKAP2, PANK3, PGAM1, PHLDA3, PIGK, PLCG2, PLK2, PPP2R2D, PSMD12, PWWP2B, RBMXL2, RNF181, RPL14, RPL19, RPL37, RPS28, SAFB2, SCIN, SELENOS, SLC35F5, SMARCC1, SMARCD1, SMG1, SRP68,
SSH1, STARD7, STX12, TBC1D2B, TCF7, TIMM10B, TMEM178B, TMEM256-PLSCR3, TMF1, TOPORS, TSLIG3A, TUBA1A, TUBB4B, TXNIP, URGCP-MRPS24, USP15, VAT1L, VKORC1L1, VTI1A, YAP1, YOD1, ZMAT2

microRNA: hsa-miR-99b-5p
